positive regulation of polyamine transmembrane transport
Homo sapiens, Gene Ontology annotations

Any process that activates or increases the frequency, rate or extent of polyamine transmembrane transport.

Identifier: GO:1902269
Synonyms: up regulation of polyamine transmembrane transport; up-regulation of polyamine transmembrane transport; upregulation of polyamine transmembrane transport
Parent terms: is a positive regulation of transmembrane transport; is a regulation of polyamine transmembrane transport
Regulates: positively regulates polyamine transmembrane transport
Aspect: biological process
Evidence codes: IBA biological aspect of ancestor; IDA direct assay; IEA electronic annotation; ISS sequence or structural similarity

Genes annotated directly (2):
- AZIN1 (antizyme inhibitor 1): involved in, IDA PMID:18508777; IBA; IEA
- AZIN2 (antizyme inhibitor 2): involved in, ISS; IBA; IEA
